Organism: Escherichia coli K-12
Source: Gene Ontology annotations
Aspect: cellular component
Evidence codes: NAS non-traceable author statement

Genes annotated directly (2):
- trpD: part of, NAS PMID:4567790
- trpE: part of, NAS PMID:4567790

GO term: anthranilate synthase complex
A heterotetrameric enzyme complex made up of two components I and two components II. Catalyzes the formation of anthranilate, pyruvate and L-glutamate from chorismate and L-glutamine.
Identifier: GO:0005950
Parent terms: is a catalytic complex; part of cytoplasm
